Kidney Function - Ascending Limb of The Loop of Henle
Homo sapiens, PathWhiz, Enrichment Map gene sets

Identifier: PW122277

Genes (13):
ATP1A1, ATP1A2, ATP1A3, ATP1A4, ATP1B1, ATP1B2, ATP1B3, ATP1B4, CLCNKA, FXYD2, REN, SLC12A1, SLC12A6
